Organism: Homo sapiens
Source: Rat Genome Database disease ontology annotations
Evidence codes: EXP inferred from experiment; IAGP association of genotype and phenotype

Genes annotated directly (1):
- CCDC50 (coiled-coil domain containing 50): EXP from CTD; IAGP from ClinVar; IAGP from OMIM; 4 more

Disease: autosomal dominant nonsyndromic deafness 44
An autosomal dominant nonsyndromic deafness that is characterized postlingual onset with low to mild frequency progressive hearing loss and has material basis in mutation in the CCDC50 gene on chromosome 3q28.
Identifier: DOID:0110569
Synonyms: autosomal dominant deafness 44; AUTOSOMAL DOMINANT NONSYNDROMIC HEARING LOSS 44; CCDC50-RELATED CONDITION; DFNA44
Parent terms: is a autosomal dominant nonsyndromic deafness
